Organism: Homo sapiens
Source: miEAA, NPInter precursor

microRNAs (1):
hsa-mir-6838

microRNA set: SCNN1D
